# GO0005337 nucleoside transmembrane transporter activity

Organism: Homo sapiens
Source: miEAA, miRWalk GO mature

microRNAs (7):
- hsa-miR-1-3p
- hsa-miR-124-3p
- hsa-miR-16-5p
- hsa-miR-24-3p
- hsa-miR-26b-5p
- hsa-miR-335-5p
- hsa-miR-93-5p
